# Positive Regulation of Protein Modification Process (GO:0031401)

Organism: Homo sapiens
Source: Enrichr library GO Biological Process 2026
Set type: genes annotated to a Gene Ontology biological process
Resource: http://www.geneontology.org/

Genes (65):
ACVR2A, AKTIP, ARRB1, ATG14, ATG7, BMAL1, BMP2, BMP4, BRAT1, BRMS1, C3, CARD14, CDKN1A, CEP295, CIB1, CLIP3, CSF1R, EGFR, EGR1, ERBB4, FAM20A, FAXDC2, FBH1, FGF19, FLT4,
GAS6, GPER1, HDAC3, IL34, IRGM, ITLN1, KDR, LIMCH1, MMP9, MT3, MUSK, MYDGF, NIBAN1, NNMT, NPTN, ODAM, PELI2, PIK3C3, PIN1, PLAUR, PPIA, PROM2, RAB3GAP1, RAB3GAP2, RAC1,
RACK1, RALBP1, RARRES2, RASGRP1, RSPO1, SEMA4D, SIRT1, STK4, SVIP, TBX1, THPO, VEGFA, WDFY2, XBP1, ZNF268
